lip cancer
Xenopus tropicalis, Alliance of Genome Resources disease annotations

Identifier: DOID:8564
Synonyms: malignant neoplasm of commissure of lip; malignant neoplasm of external lip, not specified as upper or lower; malignant neoplasm of labial commissure of lip; malignant neoplasm of lip; malignant neoplasm of lip, external; malignant neoplasm of lip, inner aspect
Parent terms: is a oral cavity cancer; is a Lip Neoplasms
Evidence codes: IEA electronic annotation

Associated genes (1):
- il10 (interleukin 10): marker via orthology, IEA based on IL10 (Hsa)
